Organism: Homo sapiens
Source: Enrichr library Rummagene signatures
Set type: gene sets mined from supplementary tables of open-access papers
Resource: https://rummagene.com/

Labelled down (29):
- CHDH (choline dehydrogenase)
- PRSS12 (serine protease 12)
- TNFSF13 (TNF superfamily member 13)
- CLEC3B (C-type lectin domain family 3 member B)
- NTSR2 (neurotensin receptor 2)
- TERF2IP (TERF2 interacting protein)
- A1CF (APOBEC1 complementation factor)
- SLC11A2 (solute carrier family 11 member 2)
- NLRC5 (NLR family CARD domain containing 5)
- PTPRE (protein tyrosine phosphatase receptor type E)
- ITLN2 (intelectin 2)
- PHF2 (PHD finger protein 2)
- MFGE8 (milk fat globule EGF and factor V/VIII domain containing)
- NAA35 (N-alpha-acetyltransferase 35, NatC auxiliary subunit)
- SEMA6A (semaphorin 6A)
- APAF1 (apoptotic peptidase activating factor 1)
- FOLR3 (folate receptor gamma)
- GHSR (growth hormone secretagogue receptor)
- PIAS4 (protein inhibitor of activated STAT 4)
- PTPRC (protein tyrosine phosphatase receptor type C)
- STK3 (serine/threonine kinase 3)
- PCDH15 (protocadherin related 15)
- BCL6 (BCL6 transcription repressor)
- FUT8 (fucosyltransferase 8)
- GSTM2 (glutathione S-transferase mu 2)
- GJC1 (gap junction protein gamma 1)
- ITLN1 (intelectin 1)
- ALMS1 (ALMS1 centrosome and basal body associated protein)
- FOLR2 (folate receptor beta)

Set: PMC4893630-srep27357-s5.xls-GO BP Down Regulated B2-Unnamed 8
Study: PMC4893630
